# Aldosterone

Organism: Homo sapiens
Source: Harmonizome dataset MW Enzyme Metabolite Associations
Set type: metabolite
Association: protein-metabolite associations from low-throughput or high-throughput metabolomics studies
Measurement: association by data aggregation

A pregnane-based steroidal hormone produced by the outer-section (zona glomerulosa) of the adrenal cortex in the adrenal gland, and acts on the distal tubules and collecting ducts of the kidney to cause the conservation of sodium, secretion of potassium, increased water retention, and increased blood pressure. The overall effect of aldosterone is to increase reabsorption of ions and water in the kidney. (Chemical Entities of Biological Interest Ontology, CHEBI_27584)

Genes (3):
AKR1D1, CYP11B1, CYP11B2

Link: https://www.kegg.jp/entry/C01780
